Organism: Homo sapiens
Source: miEAA, GO Annotations indirect mature

microRNAs (12):
hsa-miR-26b-5p hsa-miR-222-3p hsa-miR-3929 hsa-miR-4478 hsa-miR-203a-3p hsa-miR-92b-3p hsa-miR-135b-3p hsa-miR-3674 hsa-miR-6806-5p hsa-miR-5680 hsa-miR-92a-3p hsa-miR-4438

microRNA set: guanine deglycation, methylglyoxal removal (GO:0106045)
